Gene list: ribonuclease activity (GO:0004540)
Species: Saccharomyces cerevisiae
Database: YeastEnrichr library GO Molecular Function 2018
Set type: genes annotated to a Gene Ontology molecular function

Genes (65):
- YLR227W-B (gag-pol fusion protein)
- POP8 (ribonuclease P)
- YHL009W-B (gag-pol fusion protein)
- YIL082W-A (gag-pol fusion protein)
- YSH1 (cleavage polyadenylation factor subunit YSH1)
- YJL113W (gag-pol fusion protein)
- YBL005W-B (gag-pol fusion protein)
- YJR027W (gag-pol fusion protein)
- POP3 (Pop3p)
- YPR158W-B (gag-pol fusion protein)
- YGR161C-D (gag-pol fusion protein)
- YML039W (gag-pol fusion protein)
- YDR316W-B (gag-pol fusion protein)
- YDR365W-B (gag-pol fusion protein)
- YMR050C (gag-pol fusion protein)
- YER160C (gag-pol fusion protein)
- YLR157C-B (gag-pol fusion protein)
- RPP1 (RNA-binding RNA processing protein RPP1)
- SWT1 (mRNA-processing endoribonuclease)
- YBR012W-B (gag-pol fusion protein)
- YOR343W-B (gag-pol fusion protein)
- RCL1 (rRNA-processing endoribonuclease)
- DIS3 (exosome catalytic subunit DIS3)
- YPR137C-B (gag-pol fusion protein)
- YNL284C-B (gag-pol fusion protein)
- POP5 (RNA-binding protein POP5)
- YGR027W-B (gag-pol fusion protein)
- YLR410W-B (gag-pol fusion protein)
- YGR109W-B (gag-pol fusion protein)
- YER138C (gag-pol fusion protein)
- YOR192C-B (gag-pol fusion protein)
- YOL103W-B (gag-pol fusion protein)
- YDR210C-D (gag-pol fusion protein)
- EST1 (Est1p)
- YGR161W-B (gag-pol fusion protein)
- YOR142W-B (gag-pol fusion protein)
- YFL002W-A (gag-pol fusion protein)
- YML045W (gag-pol fusion protein)
- YJR029W (gag-pol fusion protein)
- POP7 (ribonuclease P/MRP protein subunit POP7)
- NOB1 (rRNA-binding endoribonuclease)
- YBL100W-B (gag-pol fusion protein)
- YDR098C-B (gag-pol fusion protein)
- YPR158C-D (gag-pol fusion protein)
- YPR170W-B (uncharacterized protein)
- NUC1 (ribonuclease)
- YHR214C-B (gag-pol fusion protein)
- RNY1 (ribonuclease T2)
- YDR034C-D (gag-pol fusion protein)
- EBS1 (Ebs1p)
- YDR261W-B (gag-pol fusion protein)
- POP4 (RNase P/RNase MRP complex subunit)
- YDR210W-B (gag-pol fusion protein)
- YMR045C (gag-pol fusion protein)
- YNL054W-B (gag-pol fusion protein)
- NGL2 (RNA exonuclease)
- YDR261C-D (gag-pol fusion protein)
- POP1 (ribonuclease P/MRP protein subunit POP1)
- YCL019W (gag-pol fusion protein)
- YGR038C-B (gag-pol fusion protein)
- IRE1 (bifunctional endoribonuclease/protein kinase IRE1)
- POP6 (ribonuclease P/MRP protein subunit POP6)
- DOM34 (ribosome dissociation factor DOM34)
- YAR009C (truncated gag-pol fusion protein)
- YPL257W-B (gag-pol fusion protein)
